Organism: Canis lupus familiaris
Source: Gene Ontology annotations
Aspect: molecular function
Evidence codes: IBA biological aspect of ancestor; IEA electronic annotation

Genes annotated directly (2):
- ERP44 (endoplasmic reticulum protein 44): enables, IBA; IEA
- QSOX1 (quiescin sulfhydryl oxidase 1): enables, IBA; IEA

Genes annotated directly: enables, IEA (11):
- A0A8I3S8W0
- CRELD1 (cysteine rich with EGF like domains 1)
- CRELD2 (cysteine rich with EGF like domains 2)
- ENOX1 (ecto-NOX disulfide-thiol exchanger 1)
- GPX7 (glutathione peroxidase 7)
- GPX8 (glutathione peroxidase 8 (putative))
- PDIA6
- PDILT
- QSOX2 (quiescin sulfhydryl oxidase 2)
- TMX1 (thioredoxin related transmembrane protein 1)
- TMX3 (thioredoxin related transmembrane protein 3)

Genes annotated directly: enables, IEA; IBA (5):
TXNDC5, PDIA3, PDIA5, P4HB, PDIA4

Shown not to apply (1):
- PDIA2: enables, IBA

GO term: protein disulfide isomerase activity
Catalysis of the rearrangement of both intrachain and interchain disulfide bonds in proteins.
Identifier: GO:0003756
Synonyms: disulphide bond formation; protein disulfide-isomerase; protein disulphide isomerase activity; protein thiol-disulfide exchange; protein thiol-disulphide exchange
Parent terms: is a intramolecular oxidoreductase activity, transposing S-S bonds; is a catalytic activity, acting on a protein
